G-quadruplex DNA formation
Sus scrofa, Gene Ontology annotations

A DNA metabolic process that results in the formation of G-quadruplex DNA structures, in which groups of four guanines adopt a flat, cyclic Hoogsteen hydrogen-bonding arrangement known as a guanine tetrad or G-quartet. The stacking of several layers of G-quartets forms G-quadruplexes, in which one or more DNA single strands are assembled in parallel and/or antiparallel, with interactions that can be either intra- or intermolecular in nature.

Identifier: GO:0071919
Synonyms: G quadruplex DNA formation; G quartet DNA formation; G-quartet DNA formation
Parent terms: is a DNA metabolic process
Aspect: biological process
Evidence codes: IEA electronic annotation

Genes annotated directly (1):
- CNBP (CCHC-type zinc finger nucleic acid binding protein): involved in, IEA
